MP_IMPAIRED_TRANSLATION
Mus musculus, MSigDB 2026.2.Mm, Mammalian Phenotype Ontology

decrease or impairment in the cellular metabolic process by which a protein is formed using the sequence of a mature mRNA molecule to specify the sequence of amino acids in a polypeptide chain

Exact source: MP:0031739

Members (18):
Ak6 Cdk5rap1 Cox14 Dis3l Eif3f Eif4e Gfm1 Lsm14b Mrpl22 Mrpl3 Mrpl44 Mrps12 Mrps18c Mrps22 Mrps34 mt-Tl1 Mtfmt Pus1
